H3K9ac fibroblast of lung hg19
Homo sapiens, Enrichr library ENCODE Histone Modifications 2015

Set type: genes marked by a histone modification in a cell type, from ChIP-seq
Resource: http://genome.ucsc.edu/ENCODE/downloads.html

Genes (1999):
AASDHPPT, ABCA5, ABCB8, ABCD2, ABCG2, ABHD11, ABHD13, ABHD14B, ACAA2, ACACA, ACAD11, ACAD9, ACBD4, ACOT12, ACOX1, ACP2, ACP7, ACTC1, ACTG1, ADAM15, ADAM17, ADAM23, ADAM32, ADAMTSL1, ADAT2,
ADCY9, ADHFE1, ADIPOR2, ADISSP, ADNP, ADPRH, ADPRM, ADRA1B, ADSS1, AFDN-DT, AFG3L2, AFTPH, AGBL4, AHCTF1, AHSA1, AHSA2P, AIDA, AIF1L, AIFM1, AIP, AK9, AKAP10, AKAP11, AKAP13, AKAP5,
AKAP7, AKR7A2, ALDH1A3, ALG11, ALG8, ALKBH1, ALKBH4, ALOXE3, AMDHD1, AMER1, AMIGO2, AMOT, AMZ2, AMZ2P1, ANAPC1, ANAPC13, ANKDD1A, ANKHD1, ANKHD1-EIF4EBP3, ANKMY2, ANKRD16, ANKRD18B, ANKRD31, ANKRD40, ANKS6,
ANXA4, AOX1, AP1AR, AP3B1, AP3B2, AP3M1, AP3S1, AP4B1, AP5B1, AP5S1, AP5Z1, APH1B, APOL6, AR, ARAP1, AREL1, ARFGEF3, ARFIP1, ARG2, ARHGAP12, ARHGAP23, ARHGAP26, ARHGAP5, ARHGEF28, ARHGEF37,
ARHGEF39, ARID4A, ARL16, ARL5B, ARL6IP6, ARMC3, ARRDC1-AS1, ARSA, ARSK, ASAH2B, ASB3, ASCC2, ASH2L, ASPHD1, ASTE1, ATAD1, ATAD3B, ATF6, ATF7IP2, ATG10, ATG12, ATG3, ATOSA, ATP5F1E, ATP5MK,
ATP6V1E1, ATP8A1, ATRIP, AVL9, AVPI1, B3GALT4, B3GNT2, BABAM2, BAIAP2, BANK1, BATF3, BBS9, BCAS2, BCAS3, BCAT2, BCCIP, BCL2L13, BEND3, BLM, BMF, BMP2K, BMPER, BMS1P4, BPGM, BPHL,
BPTF, BRAP, BRCA1, BROX, BRWD1, BRWD3, BSCL2, BSDC1, BTAF1, BTBD7, BTD, BTN3A2, BTN3A3, C11ORF48, C12orf56, C14orf93, C16orf46, C16orf86, C17orf107, C17orf58, C1GALT1, C1orf220, C1QTNF2, C22orf23, C3orf62,
C4orf36, C5orf22, C6orf52, C8orf33, C9orf78, CA12, CA5B, CABCOCO1, CACHD1, CALCRL, CAMSAP2, CAND2, CAPG, CAPN15, CAPN5, CAPZA1, CARD10, CARD8-AS1, CARMIL3, CAST, CASTOR3P, CAT, CATSPERE, CBS, CCDC102A,
CCDC107, CCDC110, CCDC121, CCDC13, CCDC134, CCDC136, CCDC138, CCDC15, CCDC157, CCDC159, CCDC163, CCDC169, CCDC169-SOHLH2, CCDC171, CCDC180, CCDC191, CCDC24, CCDC28B, CCDC34, CCDC38, CCDC43, CCDC62, CCDC68, CCDC82, CCDC87,
CCNF, CCNL2, CCNQ, CCS, CCT6A2P, CCT7, CD24, CDA, CDC14A, CDC26, CDC37, CDCA5, CDH2, CDIN1, CDK11A, CDK11B, CDK19, CDK5R1, CDK8, CDKL2, CDKL5, CDO1, CDPF1, CDYL2, CEBPZ,
CENATAC, CENPK, CENPP, CEP104, CEP131, CEP135, CEP162, CEP290, CEP41, CEP70, CEP72, CEP78, CEP83, CEP89, CERK, CERS5, CETN3, CFAP119, CFAP144, CFAP20DC, CFAP221, CFAP44, CFAP45, CFAP68, CFAP77,
CGN, CHAC1, CHAC2, CHCHD1, CHCHD5, CHERP, CHFR, CHKA, CHKB, CHKB-CPT1B, CHMP1B, CHMP2B, CHN1, CHRNA5, CHTF8, CIMAP1C, CIMAP3, CIPC, CISH, CKAP2, CLASP1, CLCN7, CLDN1, CLN8, CLP1,
CMPK2, CMSS1, CMYA5, CNNM4, CNOT6L, COA1, COA7, COBLL1, COG1, COL4A2, COMMD3, COMMD3-BMI1, COMMD6, COMMD8, COPG1, COPS7B, COX4I1, COX6A1, COXFA4, COXFA4L3, CPAP, CPEB3, CPSF1, CPSF2, CREBL2,
CRELD2, CRIPT, CRNDE, CRPPA, CRTAP, CRTC1, CRYL1, CRYZ, CSDC2, CSGALNACT2, CSRP2, CSTF1, CTF1, CTNS, CTSC, CTSH, CUTC, CXCL1, CXCL2, CXCL3, CXCL5, CYB561, CYB561D1, CYB561D2, CYB5D2,
CYBC1, CYP1B1, CYP2S1, CYP2U1, CYRIB, DAD1, DAGLA, DAPK2, DAW1, DCAF11, DCAF17, DCTN5, DCTN6, DCUN1D1, DDN, DDO, DDX11, DDX11L2, DDX19A, DDX23, DDX31, DDX42, DDX51, DDX59, DECR2,
DEDD, DELE1, DEMA1, DENND2C, DENND6B, DERL3, DESI1, DEUP1, DEXI, DFFB, DGCR6, DGCR6L, DGKE, DHRS4L1, DHX35, DHX57, DICER1, DIDO1, DIP2A, DIPK1A, DLL1, DLL4, DLX2, DMAC2L, DNAAF11,
DNAAF5, DNAH7, DNAJC10, DNAJC17, DNAJC18, DNAJC3, DOLK, DPH5, DPM1, DPY19L1, DPY19L3, DPY30, DRAM2, DRC1, DROSHA, DRP2, DSCC1, DSN1, DTX3L, DUS4L, DUSP10, DUSP18, DYNC1I1, DYNLRB1, DYNLRB2,
DYRK3, DZIP3, ECD, ECHDC1, ECHS1, ECI1, ECM2, ECT2L, EDRF1, EEF1AKMT2, EEF1B2, EEF1D, EEF1DP3, EFCAB13, EFCAB6, EFCAB7, EGLN3, EHMT1, EIF2S3, EIF3J, EIF4B, EIF5A, ELFN2, ELL3, ELMOD3,
ELN, EMC1, EMC3, EMC8, EMSY, ENDOV, ENO4, ENPP1, ENTPD3-AS1, ENTPD7, EPB41L4A-DT, EPHX4, ERBB2, ERBIN, ERCC6, ERG28, ERH, ERICH6, ERLEC1, ERMARD, ERN1, ERP44, ESRRA, EXO1, EXOC8,
EXOSC1, EXOSC7, EXTL3, EZH2, F10, FAHD2A, FAM114A2, FAM117B, FAM13A, FAM149B1, FAM156A, FAM161A, FAM161B, FAM167A, FAM168A, FAM185A, FAM216A, FAM229B, FAM3A, FAM47E-STBD1, FAM66C, FAM86C1P, FAM86C2P, FAM86EP, FAN1,
FANCD2, FARSB, FBLN7, FBN2, FBRSL1, FBXL20, FBXL6, FBXL8, FBXO10, FBXO3, FBXO32, FBXO38, FBXO45, FBXW2, FCHSD1, FCRLA, FCSK, FEN1, FER1L5, FGF14, FGFR1OP2, FGGY, FIG4, FKTN, FLJ30679,
FLJ37035, FLYWCH2, FMO5, FN3K, FOS, FOXD2-AS1, FOXM1, FOXP2, FRA10AC1, FRG1BP, FRK, FRMD4B, FRMD8, FRS3, FUBP1, FUT2BP, FZD5, FZD9, GAA, GAB1, GAB2, GABPB1-IT1, GADL1, GAL, GALNS,
GALNT3, GAN, GAREM1, GARIN5A, GART, GATAD2A, GATC, GATD3, GBA1, GBGT1, GCN1, GDAP2, GDI1, GDPD5, GEMIN4, GFM2, GFOD2, GGH, GHR, GID8, GIMAP2, GLI3, GLI4, GLIPR1L1, GLMN,
GLOD4, GLRX, GLYCTK, GMDS, GMPPA, GMPPB, GNPDA1, GNPTG, GNS, GOLGA1, GOLGA3, GOLM2, GOLT1B, GON7, GPALPP1, GPATCH11, GPATCH4, GPC4, GPER1, GPM6B, GPR150, GPR153, GPR155, GPR3, GPR63,
GPRC5B, GPS1, GPS2, GPT2, GRAMD1A, GREB1L, GRIPAP1, GRK3, GSTCD, GSTM1, GSTM4, GSTT1, GSX2, GTF2E1, GTF2F1, GTF2H1, GTF2H3, GTF2H5, GTF2I, GTF3C5, GTPBP10, GTSE1, GUSBP5, GXYLT2, GYG2,
H1-1, H2AC13, H2AC20, H2BC14, H2BC8, H3C7, H4C2, H4C3, H4C8, HACL1, HAR1B, HASPIN, HBP1, HCFC1, HDAC3, HDAC4, HDAC5, HDAC9, HDHD2, HDIP1, HEATR5B, HECTD2, HECTD4, HELLS, HELZ,
HES4, HEXA-AS1, HEYL, HGS, HHEX, HILPDA, HNRNPA1L2, HNRNPA1P10, HOMER1, HOMEZ, HPS5, HRH1, HS2ST1, HS3ST3B1, HSD17B7P2, HSP90AB1, HSPA6, HSPB6, HTR2A, HTR7, HTRA1, HTRA3, HYAL3, HYCC2, HYI,
IBTK, ICE1, IDH3A, IDH3B, IFIT1, IFT22, IK, IKBKG, IKZF5, IL11RA, IL12RB1, IL1RAPL1, IL7R, ILK, INF2, ING2, INKA2, INO80, INPP5F, INPP5J, INSR, INTS12, INTS13, INTS14, INTS15,
IPMK, IRAK3, IRAK4, IRGQ, ISOC2, IST1, ISY1, ISY1-RAB43, ITFG1, ITGB1, ITGB1BP1, ITGB3BP, ITPR1, JAK2, JAK3, JAZF1-AS1, JMJD4, JOSD2, JRKL, JUNB, KANK1, KAT6B, KAT7, KATNIP, KBTBD6,
KCMF1, KCNAB2, KCND2, KCNF1, KCNG1, KCNMB4, KCTD13, KCTD14, KCTD21, KCTD8, KCTD9, KIAA0040, KIAA0319, KIAA0513, KIAA1586, KIAA1958, KICS2, KIF14, KIF16B, KIF18B, KIF20B, KIF9, KLHDC3, KLHDC4, KLHL18,
KLHL2, KMT5B, KNOP1, KPTN, KRAS, KTN1, KYAT3, L3MBTL1, LAMA3, LARP6, LCMT1, LETMD1, LIN7C, LINC00475, LINC00482, LINC00954, LINC01530, LINC01816, LINS1, LLPH, LNPEP, LOC100009676, LOC100127983, LOC100128071, LOC100128822,
LOC100130522, LOC100130557, LOC100130581, LOC100130987, LOC100131434, LOC100132273, LOC100133612, LOC100133957, LOC100134713, LOC100144603, LOC100286938, LOC100287015, LOC100288181, LOC100288846, LOC100288974, LOC100289341, LOC100294362, LOC100379224, LOC100499484, LOC100505549, LOC100505648, LOC100505681, LOC100505702, LOC100505715, LOC100505894,
LOC100506023, LOC100506368, LOC100506660, LOC100506686, LOC100506874, LOC100507055, LOC100507462, LOC100507589, LOC100616668, LOC100652739, LOC144486, LOC255512, LOC283481, LOC284385, LOC284648, LOC285540, LOC286002, LOC339290, LOC387723, LOC391322, LOC400657, LOC401397, LOC402160, LOC439994, LOC440288,
LOC440600, LOC441177, LOC643037, LOC643733, LOC645166, LOC645513, LOC646762, LOC647323, LOC648809, LOC654342, LOC728024, LOC728613, LOC728752, LOC728819, LOC729234, LOC730102, LOXL4, LPAR2, LPP-AS2, LRATD1, LRP6, LRPPRC, LRRC14, LRRC40, LRRC49,
LRRC75A, LRRC8B, LRRK1, LRRN3, LSM1, LSM3, LSM7, LTBP1, LTBP3, LY6S-AS1, LYAR, LYRM2, LYRM7, LYSET, LZTR1, MACO1, MACROD2, MAGI2, MAGI3, MAK16, MAN2B1, MAN2C1, MANEA, MANSC1, MAP2K6,
MAP3K4, MAPK9, MAPKAPK3, MARCHF4, MARCHF5, MASTL, MATN3, MAU2, MBNL3, MBOAT1, MBOAT2, MBTPS1, MCCC2, MCEE, MCM10, MCM8, MCPH1, MCRS1, MCTS2, MDK, MDN1, MEAK7, MECR, MED13L, MED25,
MED26, MED28, MED7, MED8, MEGF9, MET, METTL18, METTL21A, METTL25, METTL26, MFAP3, MFAP3L, MGC45800, MGST2, MIA3, MICU3, MIEN1, MIGA2, MIR1181, MIR1470, MIR199A1, MIR2682, MIR3154, MIR3175, MIR3184,
MIR330, MIR3936HG, MIR423, MIR425, MIR4449, MIR4470, MIR4479, MIR4497, MIR4748, MIR564, MIR574, MIR762, MIR99B, MIRLET7I, MLF1, MLLT10, MLNR, MMAA, MMS22L, MN1, MOAP1, MOB3B, MOCOS, MOCS2, MOGAT1,
MPC1, MPHOSPH10, MPLKIP, MPV17, MRM2, MRM3, MRNIP, MRPL12, MRPL14, MRPL2, MRPL20, MRPL32, MRPL36, MRPL39, MRPL43, MRPL47, MRPL48, MRPL9, MRPS11, MRPS16, MRPS23, MRPS26, MRPS27, MRPS7, MRTFA,
MRTO4, MSI2, MT1F, MTERF1, MTG2, MTREX, MTRF1L, MVK, MX1, MXD1, MXI1, MYB, MYCBP, MYCBPAP, MYNN, MYO5A, MYO6, MYORG, MYPOP, NAA60, NAA80, NAALAD2, NALCN, NALF1, NAT9,
NATD1, NBR2, NCAPD3, NCAPG, NCBP1, NCBP2, NCDN, NDUFA13, NDUFA2, NDUFA6, NDUFA7, NDUFAF1, NDUFAF7, NDUFB11, NDUFB3, NDUFB9, NDUFV3, NEDD4, NEK11, NEK4, NEURL1, NEURL2, NFE2L1, NFIA, NFKBIB,
NFS1, NFYA, NHLRC1, NICN1, NICOL1, NIPA1, NIPAL1, NIPSNAP3B, NKX6-1, NLN, NMI, NMT1, NOL3, NOL8, NOP14, NOP16, NOTCH1, NOVA1, NPAT, NPB, NPC2, NPHP3, NPHP3-ACAD11, NPM3, NPR1,
NQO1, NQO2, NRROS, NSA2, NSDHL, NSL1, NSMCE1, NSUN3, NSUN5, NSUN6, NT5C3A, NTAQ1, NTN3, NTNG2, NTPCR, NUCB2, NUDCD1, NUDT1, NUDT11, NUDT16, NUDT16L1, NUDT21, NUF2, NUFIP1, NUMA1,
NUP107, NUP133, NUP188, NUP210L, NUP88, NUP93, NUS1, NXPH4, NXT1, OAF, OCRL, ODC1, OFD1, OGFOD1, OGFOD3, OPHN1, OPLAH, ORC1, ORC3, OSBP2, OSBPL7, OSCP1, OSTF1, OSTM1, OTUB2,
OTULIN, OXLD1, OXSM, OXSR1, P2RY2, PACS1, PAF1, PALB2, PAMR1, PAN2, PAPSS1, PAQR3, PARK7, PARP15, PARP3, PASK, PATL1, PATZ1, PCBD2, PCDH17, PCDHA7, PCDHGA1, PCDHGA10, PCDHGA2, PCDHGA3,
PCDHGA6, PCDHGA7, PCDHGB7, PCIF1, PCLAF, PCNT, PCNX1, PCOLCE2, PCSK4, PCSK5, PCYT1A, PDAP1, PDCD6, PDE3A, PDE8B, PDK4, PDSS1, PDZD9, PEAK1, PECR, PEMT, PES1, PEX1, PEX10, PEX11B,
PEX11G, PEX12, PEX13, PEX3, PFKFB2, PFKFB4, PGAP1, PGBD1, PGM5, PHAF1, PHF10, PHF2, PIAS3, PIAS4, PIBF1, PICK1, PIDD1, PIGF, PIGM, PIGP, PIGQ, PIGX, PILRB, PIN4, PINX1,
PIP4K2C, PITHD1, PITPNB, PKIA, PLA2G12A, PLA2G15, PLCD1, PLCD3, PLCE1, PLCL2, PLCXD2, PLD2, PLD3, PLEK2, PLEKHJ1, PLGRKT, PLK1, PLOD3, PLS1, PLXDC2, PMM2, PMPCA, PMS2, PMVK, PNMA8A,
PNO1, POFUT2, POLD2, POLE, POLE4, POLG2, POLM, POLR1C, POLR1H, POLR2F, POLR2K, POLR3C, POLR3D, POLR3F, POLR3K, POP4, POP5, PORCN, PPFIA1, PPFIBP2, PPIC, PPM1H, PPOX, PPP1R21, PPP1R3D,
PPP1R42, PPP1R9A, PPP2R3B, PPP2R3C, PPP2R5B, PPP3CA, PPP3R1, PPP4R3B, PPWD1, PRDM10, PRDM2, PRDX5, PRDX6, PRECSIT, PRELID1, PRELID2, PREPL, PRH1-PRR4, PRKAA2, PRKACA, PRKACB, PRKCH, PRKN, PRMT2, PRMT9,
PRORSD1P, PRPF31, PRPF4, PRPF40B, PRR5-ARHGAP8, PRR7, PRRT1, PRSS35, PRTG, PRXL2B, PSENEN, PSMA2, PSMA5, PSMA7, PSMB3, PSMC3IP, PSMC4, PSMC5, PSMD13, PSME3, PTER, PTGFR, PTK2, PTPA, PTPDC1,
PTPN18, PTPN23, PURA, PUS7L, PWP1, PWWP2B, PXYLP1, PYCR1, PYCR2, PYGB, QNG1, QPCTL, QRFP, QTGAL, QTRT2, R3HDM4, RAB11B, RAB11FIP2, RAB15, RAB20, RAB22A, RAB24, RAB27A, RAB27B, RAB33A,
RAB35, RAB3IL1, RAB40B, RAB4B, RAB4B-EGLN2, RAB9B, RABEPK, RABL2A, RABL2B, RAD51, RAD52, RAD9A, RADX, RAET1G, RALGAPA2, RAP1GDS1, RAP2B, RAP2C, RAPGEF2, RAPGEF6, RARS2, RASA1, RASGRF2, RASGRP2, RASL11B,
RASSF8, RBM10, RBM18, RBM20, RBM24, RBM26, RBM34, RBM42, RBM47, RBM7, RBMX2, RBMXL1, RBPMS2, RCHY1, RCOR1, RECQL, REEP2, RELA, RELCH, RELL2, RERE, RETREG3, RETSAT, RFC3, RFK,
RFWD3, RFX3, RFXANK, RGS10, RGS7BP, RHBDF2, RHOBTB1, RHOD, RHOT1, RHPN1, RIC1, RIC8A, RICTOR, RIIAD1, RILPL1, RIMS1, RIMS3, RIN2, RIPOR2, RMND5A, RMND5B, RNASET2, RND1, RNF138P1, RNF139,
RNF167, RNF181, RNF20, RNF207, RNF25, RNF32, RNF32-DT, RNF34, RNGTT, RNLS, RNPEPL1, RO60, ROMO1, ROPN1L, RPA1, RPAP3, RPF2, RPGR, RPL23AP7, RPL26, RPL39L, RPL7L1, RPN2, RPP40, RPS13,
RPS16, RPS2, RPS25, RPS28, RPUSD1, RRAGC, RSPH14, RSU1, RTKN2, RTN1, RTTN, RUNDC3B, RUSF1, RYBP, S100PBP, SAMD12, SAMD9L, SAMM50, SANBR, SARS2, SAYSD1, SCAMP1, SCAND2P, SCAP, SCFD1,
SCLY, SCN1B, SCNM1, SCO1, SCOC, SCUBE3, SDF2, SDHAP3, SDK1, SEC11C, SEC23A, SEC24C, SEMA3B, SEMA3F, SEMA4B, SENP3, SENP3-EIF4A1, SEPSECS, SERAC1, SERGEF, SERHL2, SESN1, SETD2, SETD6, SF3B2,
SF3B3, SFT2D1, SFTA1P, SGCE, SGCZ, SGO1, SGSH, SGTB, SH2B1, SH3GL3, SH3RF2, SHARPIN, SHC4, SHISA5, SHLD1, SHOC2, SHROOM4, SIDT2, SIK1, SIRAL1, SIRT2, SIRT5, SKA3, SKP2, SLAIN1,
SLBP, SLC10A7, SLC12A8, SLC12A9, SLC15A4, SLC16A1, SLC16A12, SLC16A6, SLC19A1, SLC22A15, SLC25A12, SLC25A14, SLC25A17, SLC25A19, SLC25A25, SLC25A28, SLC25A29, SLC25A32, SLC25A39, SLC25A45, SLC25A46, SLC26A11, SLC26A2, SLC29A1, SLC29A2,
SLC2A14, SLC31A1, SLC33A2, SLC35A4, SLC35D3, SLC35E1, SLC35E2B, SLC37A2, SLC39A1, SLC40A1, SLC41A1, SLC43A2, SLC44A3, SLC49A3, SLC52A2, SLC5A6, SLC67A2, SLC68A1, SLC6A8, SLC71A2, SLC71A3P, SLC7A7, SLC9A3-OT1, SLC9A5, SLC9A6,
SLC9A7P1, SLFN12, SLK, SLU7, SLX4, SMAGP, SMARCD3, SMARCE1, SMC3, SMDT1, SMG7-AS1, SMG9, SMIM15, SMIM20, SMIM26, SMIM5, SMYD4, SNED1, SNF8, SNORA13, SNORA50C, SNORD1A, SNORD2, SNORD27, SNORD43,
SNORD49B, SNORD55, SNORD58B, SNORD59B, SNORD60, SNRNP200, SNX14, SNX17, SNX25, SOCS5, SON, SORL1, SOS2, SOWAHB, SOWAHD, SP110, SP140L, SP2, SP4, SPA17, SPACA5, SPAG4, SPAG5-AS1, SPAG9, SPATA18,
SPATA24, SPATA33, SPATA4, SPATA6, SPCS1, SPEF1, SPHK1, SPMIP4, SPNS1, SPRYD3, SPSB3, SPTSSB, SRCAP, SREK1IP1, SRGAP3, SRP72, SRRM1, SRSF11, SSBP1, ST3GAL3, ST6GALNAC2, ST7-OT4, ST7L, STAC, STAG3L4,
STARD4, STARD5, STARD8, STEAP2, STIM1, STK11IP, STK33, STK36, STOML2, STPG2, STRADB, STRN, STT3B, STX8, STXBP4, SUCO, SUGT1P3, SUPT3H, SUPT5H, SUPT6H, SURF1, SURF2, SUV39H1, SYCE2, SYF2,
SYNGR2, SYNPO2, SYPL2, SYT1, SYVN1, TADA2A, TADA3, TAF10, TAF2, TAF5L, TAF7, TAPT1, TAPT1-AS1, TATDN1, TATDN3, TBC1D1, TBC1D22A, TBC1D9, TBXA2R, TCEANC, TCF25, TCF7L1, TCN2, TCP1, TCP11L2,
TDG, TDRP, TEAD3, TEC, TECPR1, TEDC2, TEFM, TEKT2, TENT5B, TEP1, TEX22, TEX9, TFPI2, TGIF1, THADA, THAP10, THAP12, THAP4, THAP6, THAP7-AS1, THNSL1, THOC1, THOC5, THOC7, THRB,
THYN1, TIFA, TIGAR, TIGD7, TIMM21, TIMM22, TIMM29, TIMMDC1, TINF2, TIRAP, TLCD2, TLK2, TLR5, TLR6, TM9SF1, TMCO1, TMCO4, TMED2, TMED4, TMEM100, TMEM106A, TMEM107, TMEM108, TMEM117, TMEM126A,
TMEM128, TMEM129, TMEM138, TMEM147, TMEM14B, TMEM150A, TMEM160, TMEM161B, TMEM167A, TMEM169, TMEM171, TMEM185B, TMEM208, TMEM230, TMEM238, TMEM240, TMEM267, TMEM39B, TMEM42, TMEM44, TMEM45A, TMEM53, TMEM60, TMEM63B, TMEM67,
TMEM68, TMEM72-AS1, TMEM74, TMEM80, TMEM8B, TMPPE, TMPRSS11D, TMTC2, TMTC3, TMUB2, TMX2, TMX2-CTNND1, TMX3, TNFAIP3, TNFSF12, TNFSF12-TNFSF13, TNRC6A, TNRC6B, TOLLIP, TOMM22, TOMM40, TOMM70, TONSL, TOP2B, TOP3A,
TOP6BL, TOPBP1, TOX4, TP53TG1, TPD52L1, TPP2, TPPP3, TRABD2A, TRAIP, TRAK2, TRAPPC11, TRAPPC13, TRAPPC2, TRAPPC2B, TRAPPC2L, TRERF1, TRHDE, TRIAP1, TRIM14, TRIM44, TRIM45, TRIM55, TRIM6-TRIM34, TRIOBP, TRIP4,
TRMT61A, TRPA1, TSC2, TSEN15, TSEN34, TSPAN9, TSPYL2, TSPYL4, TSR3, TST, TTC13, TTC28-AS1, TTC3, TTC38, TTC7A, TTK, TTLL5, TTLL7, TUBA1C, TUBB4B, TUBE1, TUBG1, TUBGCP4, TUFM, TUT1,
TUT4, TWF2, TYK2, TYW5, UBAC2-AS1, UBAP2, UBE2D4, UBE2E2, UBE2G2, UBL4A, UBL5, UBL7, UBR7, UBXN8, UCHL3, UEVLD, UFD1, UFSP1, UGGT2, ULBP2, ULK3, UNC45A, UNC50, UQCR10, UQCR11,
UQCRC2, URB1, URGCP, USE1, USO1, USP15, USP20, USP28, USP4, USP46, USP51, USPL1, UTP4, VAV2, VCF1, VCF2, VCPIP1, VIRMA, VPS13B, VPS26C, VPS28, VPS37A, VPS37C, VPS50, VPS53,
VPS54, VRK3, VTA1, VTI1A, VWA3A, WASH2P, WASHC2A, WASHC2C, WASHC5, WBP2, WDFY3, WDPCP, WDR3, WDR45, WDR54, WDR55, WDR73, WDR75, WDR83, WDSUB1, WHAMMP3, WHRN, WIZ, WNK1, WSB2,
WTIP, WWC2-AS2, WWC3, XAB2, XPC, XPO5, XRCC2, XRCC4, YIPF1, YIPF3, YJU2, YPEL1, YRDC, ZBED3, ZBTB20, ZBTB26, ZBTB3, ZBTB35, ZBTB4, ZC3H7A, ZDHHC12, ZDHHC3, ZDHHC5, ZFAND4, ZFP28,
ZFP3, ZFP30, ZFP37, ZFP62, ZFYVE16, ZFYVE9, ZHX2, ZIK1, ZMIZ2, ZMYND10, ZNF10, ZNF132, ZNF133, ZNF134, ZNF141, ZNF142, ZNF143, ZNF174, ZNF18, ZNF180, ZNF189, ZNF214, ZNF23, ZNF230, ZNF250,
ZNF252P, ZNF263, ZNF266, ZNF296, ZNF300, ZNF300P1, ZNF302, ZNF322, ZNF354C, ZNF365, ZNF382, ZNF396, ZNF398, ZNF420, ZNF425, ZNF432, ZNF438, ZNF445, ZNF446, ZNF451, ZNF460, ZNF461, ZNF470, ZNF474, ZNF496,
ZNF510, ZNF527, ZNF528, ZNF529, ZNF544, ZNF546, ZNF547, ZNF555, ZNF562, ZNF565, ZNF566, ZNF571, ZNF573, ZNF582, ZNF584, ZNF594, ZNF613, ZNF614, ZNF615, ZNF620, ZNF658, ZNF677, ZNF684, ZNF70, ZNF706,
ZNF74, ZNF75A, ZNF77, ZNF773, ZNF778, ZNF780B, ZNF783, ZNF784, ZNF785, ZNF792, ZNF8, ZNF81, ZNF813, ZNF821, ZNF837, ZNF846, ZNF850, ZNHIT1, ZPR1, ZRANB3, ZSCAN16, ZSWIM2, ZSWIM5, ZWINT
